# autosomal recessive nonsyndromic deafness 100

Organism: Mus musculus
Source: Alliance of Genome Resources disease annotations
Evidence codes: IEA electronic annotation

An autosomal recessive nonsyndromic deafness characterized by prelingual onset of profound sensorineural deafness without vestibular involvement that has material basis in homozygous or compound heterozygous mutation in the PPIP5K2 gene on chromosome 5q21.1.

Associated genes (1):
- Ppip5k2 (diphosphoinositol pentakisphosphate kinase 2): implicated via orthology, IEA based on PPIP5K2 (Hsa)

Identifier: DOID:0111638
Synonyms: autosomal recessive deafness 100; DFNB100; HEARING LOSS, AUTOSOMAL RECESSIVE 100; PPIP5K2-RELATED CONDITION
Parent terms: is a autosomal recessive nonsyndromic deafness
